# GOCC_SCHAFFER_COLLATERAL_CA1_SYNAPSE

Organism: Homo sapiens
Source: MSigDB 2026.2.Hs, GO cellular component

Schaffer collateral - CA1 synapse

Members (95):
MYO9A, WNT5A, SYNGR1, DCC, RHOB, SHANK1, PTPRS, EPHA4, ACTG1, LRFN2, IQSEC2, MAPK9, SNX27, PTN, PRKAR1B, GHSR, SLC16A7, HIP1, APBA2, EEA1, CPLX1, CASK, CACNG2, NTNG1, STX4,
SYN1, IQSEC1, CTNNB1, FYN, GSG1L, LRRTM2, ITGB1, ADRB1, EFNB2, GRIA2, GABBR1, BSN, ITPR1, NTNG2, CADM1, CHRM1, RALA, ABR, RAP2A, SYNPO, ARHGDIA, PRKCI, NEFL, INA, BCR,
DGKI, NOTCH1, NETO1, DVL1, GIPC1, ATG5, ADORA3, ACTB, FBXL20, SYN2, CALM3, SLC1A1, GHRL, SYP, PFN2, ADORA2B, STX3, PLAT, GABRB1, ROCK1, EPHA7, PPP3R1, PCDH8, ADCY1, STAT3,
LRRC4C, TNR, WNT7A, GRM1, PLPPR4, MYO6, PAFAH1B1, CAPZB, NEFH, PRSS12, P2RX3, RAB11A, GRIA1, SLC30A1, STX1A, CAMK2A, PPFIA1, CACNG3, UBE2I, CDH11

Exact source: GO:0098685
